Organism: Homo sapiens
Source: Enrichr library BioPlex 2017
Set type: proteins that physically interact with the named protein or belong to its complex
Resource: http://bioplex.hms.harvard.edu/

Genes (47):
ASB6, BHLHA15, CHRM3, CRNN, DAAM1, EPHA1, EPHA4, FAS, GPN1, LMO2, MED18, MICU1, PIH1D1, POLR1A, POLR1B, POLR1C, POLR1D, POLR1E, POLR1G, POLR2A, POLR2B, POLR2C, POLR2D, POLR2E, POLR2G,
POLR2I, POLR2L, POLR2M, POLR3A, POLR3B, POLR3D, POLR3E, POLR3H, POLR3K, PPP1CA, RPAP2, RPRD1A, RPRD1B, SCN2B, SIGLEC5, SIGLECL1, SPINT2, TGOLN2, UXT, VAPB, VSIG1, ZFC3H1

Gene set: GPN3
